# main olfactory bulb subependymal zone

Organism: Mus musculus
Source: Alliance of Genome Resources curated wild-type expression
Aspect: anatomical structure

Genes expressed here (12):
- Cxadr (coxsackie virus and adenovirus receptor): (TS28, RNA in situ) PMID:16841169
- Lgals1 (lectin, galactose binding, soluble 1): (TS28, immunohistochemistry) PMID:9727835
- Wiz (widely-interspaced zinc finger motifs): (TS28, RNA in situ) PMID:9795207
- Gap43 (growth associated protein 43): (TS21, immunohistochemistry) PMID:20723208
- Ezr (ezrin): (TS28, RNA in situ) PMID:23229862; (TS28, immunohistochemistry) PMID:23229862
- Prokr2 (prokineticin receptor 2): (TS28, RNA in situ) PMID:16537498
- Nfia (nuclear factor I/A): (TS28, immunohistochemistry) PMID:22886731
- Phactr4 (phosphatase and actin regulator 4): (TS28, RNA in situ) PMID:22766235; (TS27, RNA in situ) PMID:22766235
- Ncam1 (neural cell adhesion molecule 1): (TS21, immunohistochemistry) PMID:20723208
- Fjx1 (four jointed box 1): (TS28, RNA in situ) PMID:10072791
- Dmrta2 (doublesex and mab-3 related transcription factor like family A2): (TS26, RNA in situ) PMID:41630050; (TS28, RNA in situ) PMID:41630050
- Eomes (eomesodermin): (TS28, knock-in reporter) PMID:19830823

Identifier: EMAPA:35612
Parent terms: part of main olfactory bulb
